Synaptic term: integral component of synaptic membrane
Species: Homo sapiens
Database: SynGO expert annotations, shown on human orthologs
Identifier: GO:0099699
Parent terms: under synaptic membrane

Genes annotated directly (19):
- ITGB1 (integrin subunit beta 1): (Cultured neurons, Antibody, Confocal) PMID 16467530
- GHSR (growth hormone secretagogue receptor): (Intact tissue, Cultured neurons, Over-expression, Antibody, Confocal, Western blot, Biochemical fractionation) PMID 24367106
- SYT7 (synaptotagmin 7): (Intact tissue, Genetic transformation, Confocal) PMID 32343229
- ITGB3 (integrin subunit beta 3): (Intact tissue, Cultured neurons, Antibody, Confocal, Western blot, Biochemical fractionation) PMID 16467530
- LINGO2 (leucine rich repeat and Ig domain containing 2): (Intact tissue, Cultured neurons, Antibody, Antagonist / agonist, Confocal, Western blot, Mass-spectrometry) PMID 27565350
- SLC2A3 (solute carrier family 2 member 3): (Intact tissue, Cultured neurons, Antibody, Confocal, Western blot, Biochemical fractionation) PMID 21307237
- RAMP1 (receptor activity modifying protein 1): (Intact tissue, Antibody, Confocal) PMID 17614212
- PTPRA (protein tyrosine phosphatase receptor type A): (Intact tissue, Antibody, Western blot, Biochemical fractionation) PMID 16899073
- NCAM2 (neural cell adhesion molecule 2): (Cultured neurons, Antibody, Confocal) PMID 26611261
- GABRG3 (gamma-aminobutyric acid type A receptor subunit gamma3): (Intact tissue, Antibody, Confocal) PMID 10536013
- SYT3 (synaptotagmin 3): (Intact tissue, Antibody, Microscopy, Western blot, Biochemical fractionation, Radioimmunoassay) PMID 10373432
- SYT6 (synaptotagmin 6): (Intact tissue, Antibody, Western blot, Biochemical fractionation, Radioimmunoassay) PMID 10373432
- CADM4 (cell adhesion molecule 4): (Intact tissue, Antibody, Western blot, Biochemical fractionation) PMID 18003830
- ACP4 (acid phosphatase 4): (Cultured neurons, Intact tissue, Antibody, Biochemical fractionation, Western blot) PMID 15219672
- ATG9A (autophagy related 9A): (Cultured neurons, Over-expression, Confocal) PMID 36709207
- ITGB5 (integrin subunit beta 5): (Intact tissue, Cultured neurons, Antibody, Confocal, Western blot, Biochemical fractionation) PMID 16467530
- ANO6 (anoctamin 6): (Intact tissue, Antibody, Confocal) PMID 32101737
- PCDH9 (protocadherin 9): (Intact tissue, Cultured neurons, Antibody, Antagonist / agonist, Confocal, Western blot, Mass-spectrometry) PMID 27565350
- EGFR (epidermal growth factor receptor): (Intact tissue, Cultured neurons, Antibody, Antagonist / agonist, Confocal, Western blot, Mass-spectrometry, Biochemical fractionation) PMID 27565350
